# PMC6547541-13059 2019 1713 MOESM2 ESM.xlsx-Eig UP-Unnamed 28

Organism: Homo sapiens
Source: Enrichr library Rummagene signatures
Set type: gene sets mined from supplementary tables of open-access papers
Resource: https://rummagene.com/

Labelled up (43):
- HLA-DQB1 (major histocompatibility complex, class II, DQ beta 1)
- HLA-DQB2 (major histocompatibility complex, class II, DQ beta 2)
- HLA-DRB1 (major histocompatibility complex, class II, DR beta 1)
- HLA-DRB3 (major histocompatibility complex, class II, DR beta 3)
- HLA-DRB4 (major histocompatibility complex, class II, DR beta 4)
- HLA-DRB5 (major histocompatibility complex, class II, DR beta 5)
- KRT8 (keratin 8)
- LGALS9 (galectin 9)
- LGALS9B (galectin 9B)
- LGALS9C (galectin 9C)
- MGAT4B (alpha-1,3-mannosyl-glycoprotein 4-beta-N-acetylglucosaminyltransferase B)
- NCK2 (NCK adaptor protein 2)
- NEUROD1 (neuronal differentiation 1)
- OSGIN1 (oxidative stress induced growth inhibitor 1)
- PADI3 (peptidyl arginine deiminase 3)
- PF4 (platelet factor 4)
- PF4V1 (platelet factor 4 variant 1)
- PIGR (polymeric immunoglobulin receptor)
- PSD (pleckstrin and Sec7 domain containing)
- PTPRN (protein tyrosine phosphatase receptor type N)
- PYCARD (PYD and CARD domain containing)
- RASSF9 (Ras association domain family member 9)
- RGS11 (regulator of G protein signaling 11)
- RILP (Rab interacting lysosomal protein)
- RUNDC3A (RUN domain containing 3A)
- SCNN1A (sodium channel epithelial 1 subunit alpha)
- SFRP5 (secreted frizzled related protein 5)
- SLC38A3 (solute carrier family 38 member 3)
- SPNS2 (SPNS lysolipid transporter 2, sphingosine-1-phosphate)
- SPTBN4 (spectrin beta, non-erythrocytic 4)
- SRF (serum response factor)
- SV2A (synaptic vesicle glycoprotein 2A)
- TAX1BP3 (Tax1 binding protein 3)
- TESC (tescalcin)
- TMC6 (transmembrane channel like 6)
- TMPRSS3 (transmembrane serine protease 3)
- TRIM6 (tripartite motif containing 6)
- TRIOBP (TRIO and F-actin binding protein)
- TUBB4A (tubulin beta 4A class IVa)
- TXN (thioredoxin)
- UNC13A (unc-13 homolog A)
- VWC2L (von Willebrand factor C domain containing 2 like)
- WFS1 (wolframin ER transmembrane glycoprotein)

Study: PMC6547541
